# PMC5695635-pgen.1007071.s009.xlsx-Autoimmune Loci With GW sig-Unnamed 2 MASTL

Organism: Homo sapiens
Source: Enrichr library Rummagene kinases
Set type: gene sets mined from supplementary tables of open-access papers
Resource: https://rummagene.com/

Genes (108):
ACO2, ADCY3, AHI1, APEH, ASH1L, BLK, BLTP3A, CARD9, CAST, CCDC88B, CD226, CD40, CFLAR, CLEC2D, COG6, CREM, CS, CTSH, DGKQ, DHX40, DLD, DNM2, DOK6, DUSP16, EAF2,
EEF1AKMT3, EFCAB3, EIF3C, EIF3CL, ELMO1, ERAP1, FADS1, FADS2, FADS3, FAM114A1, FAM167A, FANCA, FKRP, IL12A, IL12RB1, IL2RB, IL6R, ILF3, INTS11, IQCB1, IQGAP1, IRF5, ITGB3, LNPEP, LTBR,
MEI1, MIEN1, MPI, NADSYN1, NDUFAF1, OGFOD2, ORMDL3, PARK7, PDE4A, PDGFB, PDHB, PKIA, PNKD, POLR3H, PPIL3, PXK, RASGRP1, RGS14, RMI2, RPS26, RPS26P11, SANBR, SGF29, SLC22A5, SLC9A3,
SMARCA4, SNAPC4, SNRPC, SNX32, SP110, SP140, SP140L, SPNS1, STAT6, SUOX, SYNGR1, TBKBP1, TBX6, TEF, TMBIM1, TMEM258, TMEM80, TMEM87B, TNFRSF14, TNFRSF1A, TNFSF11, TNFSF14, TNIP1, TRAF3IP2, TSFM,
TUFM, TYK2, UBASH3A, ULK3, USP34, WDFY4, ZC2HC1A, ZPBP2

Study: PMC5695635
